Organism: Macaca mulatta
Source: Gene Ontology annotations
Aspect: biological process
Evidence codes: IBA biological aspect of ancestor

Genes annotated directly: involved in, IBA (7):
MOV10L1, AGO4, AGO3, HELZ2, MOV10, HELZ, AGO1

Further genes annotated to more specific terms (21):
AGO2, AJUBA, CNOT1, CNOT6, CNOT7, CNOT8, DHX9, EIF4G1, EIF6, ELAVL1, GTSF1, LIMD1, PIWIL1, PIWIL2, TNRC6A, TNRC6B, TNRC6C, TRIM71, WTIP, XPO5, ZFP36

GO term: regulatory ncRNA-mediated post-transcriptional gene silencing
A posttranscriptional gene silencing pathway in which regulatory RNAs elicit silencing of specific target genes, either by mRNA destabilization or inhibition of translation.
Identifier: GO:0035194
Synonyms: ncRNA-mediated post-transcriptional gene silencing; posttranscriptional gene silencing by RNA; RNA-dependent post-transcriptional gene silencing; RNA-mediated post-transcriptional gene silencing; RNA-mediated posttranscriptional gene silencing
Parent terms: is a post-transcriptional gene silencing; is a regulatory ncRNA-mediated gene silencing
Child terms with annotated genes: lncRNA-mediated post-transcriptional gene silencing (1); miRNA-mediated post-transcriptional gene silencing (21); siRNA-mediated post-transcriptional gene silencing (1); piRNA-mediated gene silencing by mRNA destabilization (3)
